GO term: GTP binding
Species: Mus musculus
Database: Gene Ontology annotations
Description: Binding to GTP, guanosine triphosphate.
Identifier: GO:0005525
Parent terms: is a guanyl ribonucleotide binding; is a purine ribonucleoside triphosphate binding; is a anion binding
Aspect: molecular function
Evidence codes: IBA biological aspect of ancestor; IDA direct assay; IEA electronic annotation; IMP mutant phenotype; ISA sequence alignment; ISO sequence orthology; ISS sequence or structural similarity; NAS non-traceable author statement; TAS traceable author statement

Genes annotated directly (49):
- Gnao1 (guanine nucleotide binding protein, alpha O): enables, IMP PMID:11248120; IEA; ISO
- Hbs1l (Hbs1-like (S. cerevisiae)): enables, IEA; ISS PMID:9872408
- Rab27b (RAB27B, member RAS oncogene family): enables, IDA PMID:18940604; IEA; IBA; ISO
- Hcar2 (hydroxycarboxylic acid receptor 2): enables, IDA PMID:12646212
- Tubb5 (tubulin, beta 5 class I): enables, NAS PMID:3782288; IEA; IBA
- Eefsec (eukaryotic elongation factor, selenocysteine-tRNA-specific): enables, IDA PMID:10970870; IDA PMID:11265756; IEA
- Rit1 (Ras-like without CAAX 1): enables, IDA PMID:8824319; IEA; ISO
- Gtpbp2 (GTP binding protein 2): enables, IEA; ISO; ISS PMID:11054535
- Arl3 (ADP-ribosylation factor-like 3): enables, IDA PMID:10518933; IDA PMID:15979089; IDA PMID:18376416; IEA; 2 more
- Arf6 (ARF GTPase 6): enables, TAS PMID:16751103; TAS PMID:8947846; IEA; IBA; 1 more
- Rhob (ras homolog family member B): enables, TAS PMID:1400319; IEA; IBA
- Tufm (Tu translation elongation factor, mitochondrial): enables, IEA; ISS
- Rab22a (RAB22A, member RAS oncogene family): enables, IDA PMID:16034420; IEA; ISO
- Rabl6 (RAB, member RAS oncogene family-like 6): enables, IEA; IBA; ISO; ISO PMID:17962191
- Rheb (Ras homolog enriched in brain): enables, IDA PMID:21336308; IEA; ISO
- Arl6 (ADP-ribosylation factor-like 6): enables, IEA; IBA; ISS PMID:10508919
- Gbp7 (guanylate binding protein 7): enables, IMP PMID:31689351; IEA; IBA
- Gnai2 (G protein subunit alpha i2): enables, IEA; ISA PMID:3092218
- Lrrk2 (leucine-rich repeat kinase 2): enables, IEA; ISO; ISO PMID:16980962
- Rab27a (RAB27A, member RAS oncogene family): enables, IDA PMID:18940603; IEA; IBA; ISO
- Rhod (ras homolog family member D): enables, IDA (occurs in metanephros) PMID:19543268; IEA; IBA
- Arf1 (ARF GTPase 1): enables, IMP PMID:12679809; TAS PMID:8947846; IEA; IBA; 1 more
- Rab29 (RAB29, member RAS oncogene family): enables, IDA PMID:24510904; IEA; ISO
- Tgm2 (transglutaminase 2, C polypeptide): enables, NAS PMID:10334875; ISS; ISO; IEA
- Fkbp4 (FK506 binding protein 4): enables, IDA PMID:8341706
- Rac1 (Rac family small GTPase 1): enables, IDA PMID:12783890; IDA PMID:14580336; IDA PMID:15728191; IDA PMID:23528453; 5 more
- Mrgpra1 (MAS-related GPR, member A1): enables, IDA PMID:30657454
- Arf2 (ARF GTPase 2): enables, TAS PMID:8947846; IEA; IBA
- Rragb (Ras-related GTP binding B): enables, IEA; ISO; ISS; IBA
- Gimap1 (GTPase, IMAP family member 1): enables, IDA PMID:11814688; IEA
- Gimap3 (GTPase, IMAP family member 3): enables, IDA PMID:11238997; IEA
- Cdc42 (cell division cycle 42): enables, IEA; IBA; ISO; ISO PMID:23620790
- Pip4k2b (phosphatidylinositol-5-phosphate 4-kinase, type II, beta): enables, ISS; IEA; ISO
- Rabl2 (RAB, member RAS oncogene family-like 2): enables, IDA PMID:23055941; IEA
- Tubb4b (tubulin, beta 4B class IVB): enables, NAS PMID:3782288; IEA; IBA
- Iigp1 (interferon inducible GTPase 1): enables, IDA PMID:12732635; IEA
- Rraga (Ras-related GTP binding A): enables, IMP PMID:23263183; IEA; ISO; ISS; 1 more
- Cplane2 (ciliogenesis and planar polarity effector 2): enables, IDA PMID:35427153; IEA
- Rab11b (RAB11B, member RAS oncogene family): enables, IDA PMID:10942597; IEA; IBA; ISO
- Arl2 (ADP-ribosylation factor-like 2): enables, IDA PMID:15979089; IEA; IBA; ISO
- Eif2b2 (eukaryotic translation initiation factor 2B, subunit 2 beta): enables, ISO; ISS; IEA
- Arf3 (ARF GTPase 3): enables, TAS PMID:8947846; IEA; IBA
- Arf5 (ARF GTPase 5): enables, TAS PMID:8947846; IEA; IBA
- Rnf112 (ring finger protein 112): enables, IMP PMID:26212327; IEA; IBA
- Rit2 (Ras-like without CAAX 2): enables, IDA PMID:10545207; IDA PMID:8824319; IEA
- Hras (Hras proto-oncogene, GTPase): enables, IDA PMID:18604197; IEA; ISO
- Gnl3 (guanine nucleotide binding protein nucleolar 3): enables, IDA PMID:17158916; IEA; ISS; ISO
- Rabl3 (RAB, member RAS oncogene family-like 3): enables, IDA PMID:32220963
- Tuba1a (tubulin, alpha 1A): enables, IMP PMID:17218254; IEA; IBA

Genes annotated directly: enables, IEA; IBA (60):
- Arl11 (ADP-ribosylation factor-like 11)
- Arl14 (ADP-ribosylation factor-like 14)
- Arl4c (ADP-ribosylation factor-like 4C)
- Arl4d (ADP-ribosylation factor-like 4D)
- Arl5a (ADP-ribosylation factor-like 5A)
- Arl5b (ADP-ribosylation factor-like 5B)
- Arl5c (ADP-ribosylation factor-like 5C)
- Atl2 (atlastin GTPase 2)
- Atl3 (atlastin GTPase 3)
- Cracr2a (calcium release activated channel regulator 2A)
- Drg1 (developmentally regulated GTP binding protein 1)
- Drg2 (developmentally regulated GTP binding protein 2)
- Gbp3 (guanylate binding protein 3)
- Gbp4 (guanylate binding protein 4)
- Gbp5 (guanylate binding protein 5)
- Gbp6 (guanylate binding protein 6)
- Gtpbp10 (GTP-binding protein 10 (putative))
- Ift27 (intraflagellar transport 27)
- Mtg2 (mitochondrial ribosome associated GTPase 2)
- Rab25 (RAB25, member RAS oncogene family)
- Rab2b (RAB2B, member RAS oncogene family)
- Rab30 (RAB30, member RAS oncogene family)
- Rab33a (RAB33A, member RAS oncogene family)
- Rab33b (RAB33B, member RAS oncogene family)
- Rab34 (RAB34, member RAS oncogene family)
- Rab36 (RAB36, member RAS oncogene family)
- Rab37 (RAB37, member RAS oncogene family)
- Rab39a (RAB39A, member RAS oncogene family)
- Rab39b (RAB39B, member RAS oncogene family)
- Rab42 (RAB42, member RAS oncogene family)
- Rab44 (RAB44, member RAS oncogene family)
- Rab4b (RAB4B, member RAS oncogene family)
- Rac3 (Rac family small GTPase 3)
- Rem1 (rad and gem related GTP binding protein 1)
- Rhobtb1 (Rho-related BTB domain containing 1)
- Rhobtb2 (Rho-related BTB domain containing 2)
- Rhoc (ras homolog family member C)
- Rhof (ras homolog family member F (in filopodia))
- Rhog (ras homolog family member G)
- Rhoq (ras homolog family member Q)
- Rhot2 (ras homolog family member T2)
- Rhou (ras homolog family member U)
- Rhov (ras homolog family member V)
- Rnd1 (Rho family GTPase 1)
- Rnd2 (Rho family GTPase 2)
- Rnd3 (Rho family GTPase 3)
- Rrad (Ras-related associated with diabetes)
- Tuba1c (tubulin, alpha 1C)
- Tuba4a (tubulin, alpha 4A)
- Tuba8 (tubulin, alpha 8)
- Tubal3 (tubulin, alpha-like 3)
- Tubb1 (tubulin, beta 1 class VI)
- Tubb2a (tubulin, beta 2A class IIA)
- Tubb2b (tubulin, beta 2B class IIB)
- Tubb4a (tubulin, beta 4A class IVA)
- Tubb6 (tubulin, beta 6 class V)
- Tubd1 (tubulin, delta 1)
- Tube1 (tubulin, epsilon 1)
- Tubg1 (tubulin, gamma 1)
- Tubg2 (tubulin, gamma 2)

Genes annotated directly: enables, IEA; IBA; ISO (9):
- Arf4 (ARF GTPase 4)
- Gbp2 (guanylate binding protein 2)
- Gem (GTP binding protein overexpressed in skeletal muscle)
- Rab11a (RAB11A, member RAS oncogene family)
- Rac2 (Rac family small GTPase 2)
- Rasef (RAS and EF hand domain containing)
- Rem2 (rad and gem related GTP binding protein 2)
- Rhoh (ras homolog family member H)
- Rragd (Ras-related GTP binding D)

Genes annotated directly: enables, IEA (128):
Nkiras2 Rab32 Sar1a Dnm1 Gfm1 Gspt1 Sar1b Irgc Rasd1 Nras Rab6b Ehd4 Dnm3 Rab40b Rab12 Rasl10b Eras Arl10 Arfrp1 Gimap8 Septin11 Gfm2 Arl13b Gmppb Eif2s3x
Gimap4 Gm12185 Gm266 Eef1a1 Eif2s3y Gnat2 Gbp10 Ehd1 Dnm2 Adss2 Iigp1c Rras2 Srl Septin7 Efl1 Mtg1 Gnaz Septin10 Septin1 Irgm2 Gbp8 Opa1 Arl13a Mras Igtp
Gnl2 Gtpbp8 Eftud2 4930544G11Rik Tgtp2 Eef2 Gnl3l Nkiras1 Rerg Adss1 Rab3d Gimd1 Rasl11a Arl9 Rab5b Srprb Gnal Septin6 Gnl1 Mfn1 Gbp9 Rab23 Rab24 F830016B08Rik Urgcp
Rasl12 Rab3b Septin8 Bms1 Guf1 Rras Pck2 Ifi47 Srpra Mtif2 Septin2 Agap1 Ola1 Septin9 Rab15 Suclg2 Kras Rab43 Agap3 Ehd2 Dnm1l Arl16 Gimap9 Gm4841 Gspt2
Rab3c Rab17 Rab9b Gm5431 Rab18 9930111J21Rik1 Arhgap35 Rab19 Septin14 Gnai3 Irgm1 Rab20 Gtpbp3 Tgtp1 Gimap5 Rasl11b Rab7b Eef1a2 Rasl10a Ehd3 Arl15 Gvin1 Dnajc27 Gimap6 Rab5c
Rab8b Eral1 Rergl

Genes annotated directly: enables, IEA; ISO (36):
- 1700009N14Rik (RIKEN cDNA 1700009N14 gene)
- Agap2 (ArfGAP with GTPase domain, ankyrin repeat and PH domain 2)
- Arl8a (ADP-ribosylation factor-like 8A)
- Arl8b (ADP-ribosylation factor-like 8B)
- Diras1 (DIRAS family, GTP-binding RAS-like 1)
- Diras2 (DIRAS family, GTP-binding RAS-like 2)
- Eif5b (eukaryotic translation initiation factor 5B)
- Gimap7 (GTPase, IMAP family member 7)
- Gnas (GNAS complex locus)
- Gnat1 (G protein subunit alpha transducin 1)
- Gnat3 (G protein subunit alpha transducin 3)
- Insr (insulin receptor)
- Mfhas1 (malignant fibrous histiocytoma amplified sequence 1)
- Mfn2 (mitofusin 2)
- Pck1 (phosphoenolpyruvate carboxykinase 1, cytosolic)
- Rab1a (RAB1A, member RAS oncogene family)
- Rab38 (RAB38, member RAS oncogene family)
- Rab3a (RAB3A, member RAS oncogene family)
- Rab40c (Rab40C, member RAS oncogene family)
- Rab7 (RAB7, member RAS oncogene family)
- Rala (Ras like proto-oncogene A)
- Rap1a (Rap1a member of RAS oncogene family)
- Rap2a (RAS related protein 2a)
- Rap2b (RAP2B, member of RAS oncogene family)
- Rap2c (RAP2C, member of RAS oncogene family)
- Rasd2 (RASD family, member 2)
- Rasl2-9 (RAS-like, family 2, locus 9)
- Rhebl1 (Ras homolog enriched in brain like 1)
- Rigi (RNA sensor RIG-I)
- Septin12 (septin 12)
- Septin3 (septin 3)
- Septin4 (septin 4)
- Septin5 (septin 5)
- Srp54a (signal recognition particle 54A)
- Srp54c (signal recognition particle 54C)
- Thg1l (tRNA-histidine guanylyltransferase 1-like (S. cerevisiae))

Genes annotated directly: enables, IEA; ISS; ISO (21):
Rab21, Rab10, Rab9, Rab13, Gtpbp1, Rab28, Rab5a, Rab1b, Gtpbp6, Lsg1, Gtpbp4, Rab8a, Rab31, Gnai1, Noa1, Rab6a, Mmaa, Ran, Rab14, Rap1b, Ralb

Genes annotated directly: enables, IEA; ISS; IBA; ISO (15):
- Arl1 (ADP-ribosylation factor-like 1)
- Arl4a (ADP-ribosylation factor-like 4A)
- Atl1 (atlastin GTPase 1)
- Gbp2b (guanylate binding protein 2b)
- Rab26 (RAB26, member RAS oncogene family)
- Rab2a (RAB2A, member RAS oncogene family)
- Rab35 (RAB35, member RAS oncogene family)
- Rab4a (RAB4A, member RAS oncogene family)
- Rhoa (ras homolog family member A)
- Rhoj (ras homolog family member J)
- Rhot1 (ras homolog family member T1)
- Rragc (Ras-related GTP binding C)
- Trim23 (tripartite motif-containing 23)
- Tuba1b (tubulin, alpha 1B)
- Tubb3 (tubulin, beta 3 class III)

Genes annotated directly: enables, ISO; IEA (4):
- Hsp90aa1 (heat shock protein 90, alpha (cytosolic), class A member 1)
- H1f4 (H1.4 linker histone, cluster member)
- Gch1 (GTP cyclohydrolase 1)
- Ucp1 (uncoupling protein 1 (mitochondrial, proton carrier))

Genes annotated directly: enables, ISO (5):
- Anxa6 (annexin A6)
- Eif2b1 (eukaryotic translation initiation factor 2B, subunit alpha)
- Glud1 (glutamate dehydrogenase 1)
- Hsp90ab1 (heat shock protein 90 alpha (cytosolic), class B member 1)
- Nmur2 (neuromedin U receptor 2)

Shown not to apply (1):
- Irgq (immunity-related GTPase family, Q): enables, ISS

Complexes and other annotated entities (3):
- Eukaryotic translation initiation factor 2 complex, Eif2s3y variant: enables, NAS PMID:32883864
- Eukaryotic translation initiation factor 2 complex, Eif2s3x variant: enables, NAS PMID:32883864
- 28S mitochondrial small ribosomal subunit: enables, NAS PMID:26789594
